Organism: Mus musculus
Source: Enrichr library MGI Mammalian Phenotype 2017
Set type: genes associated with a phenotype

Genes (9):
Fcer1g, Tlr9, Aire, Tlr3, Myd88, Cxcr2, Cd1d1, Tyrobp, Ccr5

Gene set: MP:0008042 abnormal NK T cell physiology
